Relations of Homo sapiens SLAIN1 in curated interaction databases, through Pathway Commons

SLAIN1 interacts with ACE2 (BioGRID) [PMID 37499664]; AIRIM (IntAct/BioGRID) [PMID 32296183]; AKAP9 (BioGRID) [PMID 30217970]; ALOX5 (IntAct/BioGRID) [PMID 28514442, 33961781]; ARHGEF5 (IntAct/BioGRID) [PMID 32296183]; ARMC7 (IntAct/BioGRID) [PMID 32296183]; ATOSB (IntAct/BioGRID) [PMID 32296183]; BAG2 (BioGRID) [PMID 33961781]; BCAS2 (BioGRID) [PMID 34133714]; CARD9 (IntAct/BioGRID) [PMID 32296183]; CASP7 (BioGRID) [PMID 33961781]; CFTR (IntAct) [PMID 36012204]; CKAP5 (BioGRID) [PMID 33961781]; CLIP1 (BioGRID) [PMID 34079125]; CLUAP1 (BioGRID) [PMID 29615496]; COX5B (IntAct/BioGRID) [PMID 32296183]; CPSF7 (BioGRID) [PMID 34133714]; CRACR2A (IntAct/BioGRID) [PMID 32296183]; CUL2 (BioGRID) [PMID 33961781]; DCAF10 (BioGRID) [PMID 33961781]; DCTN1 (BioGRID) [PMID 34079125]; DDX6 (IntAct/BioGRID) [PMID 32296183]; DMRTB1 (BioGRID) [PMID 30217970, 34133714]; EFHC1 (IntAct/BioGRID) [PMID 32296183]; EGLN3 (IntAct/BioGRID) [PMID 26972000].
SLAIN1 interacts with EXOSC8 (IntAct/BioGRID) [PMID 32296183, 34133714]; FBXO7 (BioGRID) [PMID 27503909]; FHIP2A (IntAct) [PMID 34882091]; FHL2 (IntAct/BioGRID) [PMID 32296183]; FHL3 (IntAct/BioGRID) [PMID 25416956, 32296183]; FRS3 (IntAct/BioGRID) [PMID 32296183]; GOLGA1 (IntAct/BioGRID) [PMID 32296183]; HIF1AN (BioGRID) [PMID 26972000]; HNRNPF (IntAct/BioGRID) [PMID 32296183]; HOMER3 (IntAct/BioGRID) [PMID 32296183]; HOXC8 (IntAct/BioGRID) [PMID 32296183]; HSF2BP (IntAct/BioGRID) [PMID 32296183]; HSPA9 (IntAct/BioGRID) [PMID 28514442, 33961781]; KCTD9 (IntAct/BioGRID) [PMID 32296183]; KIF9 (IntAct/BioGRID) [PMID 32296183]; KLHL40 (IntAct/BioGRID) [PMID 28514442, 33961781]; KRT31 (BioGRID) [PMID 34133714]; LMO3 (IntAct/BioGRID) [PMID 32296183]; MAP4 (BioGRID) [PMID 35271311]; MAPRE1 (BioGRID) [PMID 30217970, 34079125, 35271311]; MAPRE3 (BioGRID) [PMID 30217970, 34079125]; NDEL1 (BioGRID) [PMID 30217970]; NTAQ1 (IntAct/BioGRID) [PMID 32296183]; NUP155 (BioGRID) [PMID 34079125]; NXF1 (IntAct/BioGRID) [PMID 32296183].
SLAIN1 interacts with PATZ1 (IntAct/BioGRID) [PMID 32296183]; PAX9 (IntAct/BioGRID) [PMID 32296183]; PDLIM7 (IntAct/BioGRID) [PMID 32296183]; PFDN5 (IntAct/BioGRID) [PMID 32296183]; PLS1 (BioGRID) [PMID 33961781]; PNMA2 (BioGRID) [PMID 33961781]; POTEB3 (IntAct/BioGRID) [PMID 28514442]; PRC1 (BioGRID) [PMID 30217970]; PRPF31 (IntAct/BioGRID) [PMID 32296183]; PSMA3 (IntAct/BioGRID) [PMID 25416956]; QKI (BioGRID) [PMID 34133714]; RBM10 (BioGRID) [PMID 30217970]; RBM14 (BioGRID) [PMID 30217970]; RBPMS (BioGRID) [PMID 34133714]; RFPL3 (IntAct/BioGRID) [PMID 32296183]; RHOT2 (BioGRID) [PMID 32877691]; S100A2 (BioGRID) [PMID 33961781]; SAXO4 (IntAct/BioGRID) [PMID 32296183]; SPDL1 (BioGRID) [PMID 30258100]; SYNE3 (BioGRID) [PMID 34079125]; TACC3 (BioGRID) [PMID 33961781]; TBC1D22B (IntAct/BioGRID) [PMID 32296183]; TFAP2D (IntAct/BioGRID) [PMID 32296183]; TRIM36 (BioGRID) [PMID 34079125]; TSSK3 (IntAct/BioGRID) [PMID 32296183].
SLAIN1 interacts with TUBA1A (IntAct) [PMID 27291054]; TUBA1B (BioGRID) [PMID 35271311]; TUBB3 (IntAct) [PMID 27291054]; TUBB4B (BioGRID) [PMID 35271311]; TULP3 (BioGRID) [PMID 33187986]; VIM (BioGRID) [PMID 34079125]; YWHAB (IntAct/BioGRID) [PMID 28514442, 33961781]; YWHAG (IntAct/BioGRID) [PMID 28514442, 33961781]; YWHAH (IntAct/BioGRID) [PMID 28514442, 33961781]; ZER1 (BioGRID) [PMID 33961781]; ZNF76 (IntAct/BioGRID) [PMID 32296183]; ZYG11B (BioGRID) [PMID 33961781].